Organism: Drosophila melanogaster
Source: FlyBase phenotype annotations (phenotypic class, or the anatomical structure affected)

Genes whose perturbation gives this phenotype (2):
- ftz (fushi tarazu): ftz<Δ151-209.αTub84B> PMID:14654217
- kis (kismet): kis<1> (germline clone) PMID:10021337

Phenotype: metathoracic Keilin organ
Any Keilin organ (FBbt:00005198) that is part of some larval metathoracic segment (FBbt:00001745).
Identifier: FBbt:00002779
Synonyms: metathoracic Keilin's organ
Parent terms: is a larval metathoracic sensillum; is a Keilin organ; part of larval metathoracic ventral sensory cluster
